size of nucleus: increased
Saccharomyces cerevisiae S288C, Saccharomyces Genome Database phenotype annotations

The size of the nucleus.

Genes whose perturbation gives this phenotype (4):
- CIN8 (kinesin motor protein CIN8): null, classical genetics, significant increase in nuclear volume and surface area; assayed in strains containing tagged nuclea PMID:37994551
- CLN3 (cyclin CLN3): repressible, classical genetics PMID:17596521
- PRP45 (mRNA splicing protein PRP45): conditional, classical genetics, elevated temperature (37°C), significant increase in nuclear volume and surface area at the restrictive temperature; assayed in s PMID:37994551
- KAR3 (Kar3p): null, classical genetics, significant increase in nuclear volume and surface area; assayed in strains containing tagged nuclea PMID:37994551
